KLF11
Homo sapiens, Harmonizome dataset JASPAR Predicted Human Transcription Factor Targets 2025

Kruppel-like factor 11. The protein encoded by this gene is a zinc finger transcription factor that binds to SP1-like sequences in epsilon- and gamma-globin gene promoters. This binding inhibits cell growth and causes apoptosis. Defects in this gene are a cause of maturity-onset diabetes of the young type 7 (MODY7). Three transcript variants encoding two different isoforms have been found for this gene. [provided by RefSeq, Apr 2010] (NCBI Entrez Gene Database, 8462)

Link: https://ncbi.nlm.nih.gov/gene/8462
Set type: transcription factor
Association: target gene-transcription factor associations predicted using known transcription factor binding site motifs
Measurement: association by computational motif search

Genes (2500):
PPP3CA ZNF200 TUBGCP2 ASMTL TMEM87B CASC3 LRFN1 EXOC7 NCAPH2 TTLL12 TBCD PCBP3 RAD21L1 SPRED1 ELFN2 MYCBP2 PACSIN2 MIA3 PRRT4 PCSK1N SLCO5A1 POLR2J3 OPN4 PRSS33 ADAMTS10
LSAMP DCHS1 PRDM6 FARP2 SLC25A6 EGLN3 ELOVL2 WASF2 SHANK1 PTPRN2 CRLF2 RBFA ARHGAP39 GTPBP6 KLHL26 B3GAT1 RNF212 SMIM44 B4GALNT4 SLITRK4 MED16 CHD6 SLC75A1 ZNF787 TAL1
UBE2QL1 MAZ DUX4 FBXL15 SHANK3 LRIG1 KLHL21 KRTAP10-4 CALY WIZ IGDCC4 CACNA1H KIAA0319 MAGEA1 DPEP2 TUBA1C TXNL4A COG1 H3C7 RAB40B DLGAP3 CERS1 PANX2 ZBTB12 CFAP410
LMBR1 KMT5B H4C15 SH3D19 LRRC4B SYNCRIP PATZ1 FMNL3 SLC39A13-AS1 RAB3B LNX1 RHOXF2 FSTL3 LRRC3 OVGP1 IQANK1 CTXN1 PDGFA PFKL LRFN2 TFDP1 RNPC3 MAP1LC3B JAZF1 IFT25
CLMN LOC102724428 PPP2R3B CTDSPL CNOT6L XPO1 CTAG1B MC5R OLFM2 RNF24 MTRR PXDN TCF3 BAG6 BEX2 HMGA1 RORA TBX2 CABIN1 VCY1B ASPG SIAH3 TDRP CRYBG2 EPHX2
GPRIN1 APOBEC1 NFYB SCO2 ABL2 ARHGAP12 NSD3 LRRC42 POFUT2 PRKAR1B POU3F3 DDX18 CMIP CD5 PPP1R1C RASGRP2 LONP1 ARL4C NMT2 PRKCA NOTCH1 SYCP2 ATXN2L SLC2A12 LY75-CD302
TNIP2 USF2 KCNH2 KLK6 CLEC16A SRFBP1 MEIS1 ULK4 NHS SNX12 TMEM253 ZDHHC9 POGZ ADGRB1 PIGU FIGNL2 AXIN2 SEMA3G NPY5R ZNF827 NUCKS1 CREB3L2 SAP130 PAOX RAMP3
GDF11 SLC7A3 TAF5L URB2 TMEM59L PYM1 SEC16A GATD1 CEACAM20 RAPH1 OR6J1 MAPK3 IQSEC2 TCFL5 SLC17A7 ZNF557 MBD3L3 EEFSEC LMF2 JAK1 ZNF846 ADGRL1 ISYNA1 ZNF367 DKK3
RPUSD1 CHCT1 PAXIP1 TMPRSS9 ZBTB22 NRXN2 UNKL ZNF667 LRRC27 MSH5 SULT1C3 APOM FOXP2 PRICKLE1 DGKI AVPR2 C1D KDM5B ADCY6 PCDH11X ZNF467 CHKB MMP9 CAMSAP1 ZDHHC15
BOC USP49 SEMA6B USP12 SLC9D1 PPP1R1B ANKRD11 KCNJ4 LGALS12 ANKMY1 CSNK2A2 NAB2 PLD6 ANKRD44 ZBTB18 CSRP1 CEP170B WNT10B HS3ST3B1 RGS12 CD300LB CDYL2 EPB41L3 PER3 NONO
DNLZ DPEP3 HNRNPC NLRP5 LOC102724560 CIB3 L3MBTL2 CYTH1 RCOR1 ACTR6 TSPY10 SYNRG ATAD1 CRLF1 PLEC POTEF ANHX CACNB1 FAM171A1 SPG7 BMP2K ZNF768 GNG4 VDR FOXP1
WNT6 ZNF784 SSC5D ATXN1 PEMT SRSF2 PXDC1 ZNF480 SP4 ELL CBX2 CCDC40 MEMO1 GOLGA8A RCAN2 FADS6 CORO1C MNT FBXL16 PITPNM3 CHST13 NR3C2 FBXO36 CBX4 TXNDC5
SLC38A2 STAU1 SHC2 MAP3K9 LIPT2-AS1 RPH3AL SLC6A3 PHIP CDON LAMA1 DHX15 GNAQ ARHGDIA TSGA13 COLEC12 SCAMP2 CD99L2 PIM2 TAC4 SERPINA9 ANKRD13B MMP17 RGS9BP PGBD5 AGPAT3
POMGNT2 LMNB2 NXN C3 NOTCH2NLB JAG2 GRIN2B SHD DHRSX SMIM1 TGFBRAP1 POU3F1 DIP2C PIK3R5 PNCK ZNF860 RGS17 HCN2 WNT2 PIP4K2B ASAP3 CDKN2A MYH7 TTC9 MED22
MAOA MMP23B BRD1 ANKRD36B KPNA1 GPR153 AK3 BLACAT1 UNC13D POTEB3 BATF3 ETF1 PCDH11Y DENND4A MFSD12 RBFOX2 PHF21B BRD4 SRP54 LRRC75A TRPC7 MMP16 ZNF146 GPR155 TMSB15C
MEX3D STMN4 E2F8 OTUD7A ZFR2 STK39 SH3BP4 ZBTB2 RFPL3 REV1 ARHGEF15 FGFR2 STRN4 ELMO1 YBX2 PTGER1 LGI2 CPNE7 PLEKHA7 LAMTOR3 SLC7A1 USP13 KPNA4 DAPK3 SAMD1
GLIS1 CHTF8 DERPC FBXL3 ZNF629 ATP2B3 TSEN34 DCUN1D2 CDH15 NBPF10 CYTH3 TMED1 KCNIP2 TMEM18 GRID1 HMGCL ACVR2B CST3 KIAA0930 MPC1 ST8SIA3 ADRA1D GAL3ST3 SPG21 DOCK4
RPL7A GAB2 ASMT ANKRD36C PARD6G HSPG2 HOXC10 KCTD9 DYNC1I1 CYLD ACTRT3 KCNJ11 MAP3K1 MYT1L TMUB1 YWHAG FEM1C HOXD3 RHPN2 HMGN1 TNFSF14 TPPP3 IDI2 TFAP4 RAB20
TSPAN18 FHIP1A SSX2IP REPS1 CFAP95 CERS6 USP22 GPR143 SHROOM2 LUZP2 GABRG1 KRABD3 SDC3 DOK7 KLF15 SULT4A1 LRRC45 APEH GPC1 AMFR DOP1B ALKAL2 PCBP1 STON2 ZNF592
WNT16 ALYREF LMO2 CASKIN1 VIPR2 NCOR2 PABPC1L2B CLCF1 SCYL1 ARPIN-AP3S2 CREBBP ADCY9 NRAS TEX2 LPAR1 FAM217B PHF2 SUMO2 PLAG1 NKX2-4 PRR20E KCNH8 TMSB15B FGF19 ANP32E
RAPGEF1 LARP4B KCNQ3 LYNX1 AK8 ZBED1 ELL2 WNT3A GBX1 SEMA7A PRKAA2 PLPP3 TNS3 OCA2 GPR139 MYL9 KLF16 SLC4A11 MYO1E ZNF277 KRTAP10-11 RUVBL1 CD55 ABLIM2 TNIK
GLB1L2 ETV3 TSSK3 CFAP90 WDR81 SLC6A9 H2AB2 CCNI ATL2 PCGF3 ANKRD50 TUBB2B RASGEF1A PHKA1 NME3 SLC12A7 MYO9A NEMP1 CXCL11 SMARCA1 NOL4L HERC1 SMKR1 BCLAF3 MSRB1
IGSF3 BAIAP2 NPPC FAM171B CHST1 NOTCH3 CRIPTO3 NTAQ1 SPMIP2 ZNF395 SORCS3 CSNK1D CACNA2D3 RYR3 ABHD12 PMEPA1 NKX6-2 DRC4 HRH3 FBN3 PCDHB16 MLLT11 MAP2K5-DT SST AGAP3
SLC44A5 KCTD11 NCAPG2 SMIM10L2B UBL4A GPR161 GPRIN2 SHANK2 CASTOR1 LOXL4 CHRM1 HYOU1 SIN3A PTPN3 PALM2AKAP2 AHDC1 RAVER1 LPAR2 MAP3K12 L1CAM ABCD1 KMT2C TLE2 ADAM11 AHCTF1
MMP15 DPCD SLBP AKT3 GALNT9 ILRUN TUG1 AK7 PRKCE FAM9A NXPH4 GDNF CCNQ SPPL3 SPDYE10 FRRS1L COX6A2 HELZ2 FLII SLC25A25 SYT15 ATP2B4 TONSL TNFSF4 RGS11
RGS19 OPRL1 SLC25A23 BNC1 LARP6 UNC13A KRT1 RASSF2 SEL1L3 USP48 AP3D1 CKB CD209 WNT1 MTCL2 CXCL12 ASPNAT FLRT1 DENND1A IRAK4 PUS7L DZIP1L TMEM52 USB1 SCPEP1
C2CD4C PRKG1 INSR GPRIN3 MYZAP TRARG1 BMF KMT2B CYRIA CHUK TNR GCDH BPI ICOSLG MYO10 STK32C TRIM3 CDC42EP5 DOCK11 HCST WASL-DT HDDC2 ZNF236 PANK4 CBLN1
SLC17A3 LSM14B RRAGD PI3 REEP6 CNOT12 ARHGAP35 CTF1 VEGFB CTNNAL1 ZNF703 WNT10A XKR4 ALOX12B RAB9B AAK1 COX6B2 CHKA CLTCL1 ATRX CLASP1 ZBTB45 PCYT2 RAP1GDS1 VPS9D1
MCRIP1 ATG4B THAP4 ZFPM1 PITPNA TMTC4 CDX1 TTC28 DENND1B KCTD7 NRBP2 GRIFIN TLCD3A TIGD5 IGLON5 TAGLN2 RAP1GAP MARCHF9 DPYSL4 PTGIR MRPL41 STX1A BEGAIN FKRP ATP5F1D
BEND3 NFATC1 GINS1 SLC26A1 KRTAP5-1 DGKD CHD1 SRRM4 PPP1R13B ZIC2 CLPTM1L OTUD4 SS18L1 INO80 PFKFB3 KIAA0753 TXNDC17 EHMT2 TAF9 AK6 FLOT1 RCAN1 LHX3 SAMD10 UBE2G1
CASZ1 SCUBE1 SMCO4 SETD5 TMEM200B BARX1 COPZ2 UBE2Q1 WIPI1 WIPF1 SLIT3 AKIP1 DENND2B MRPL30 ELAVL3 MAFG USP17L30 USP17L26 STK32A NTRK3 FAM131B TBC1D9B STX2 MEN1 NCKAP1
RBFOX3 EPPK1 ACVR1 BLTP2 PPP1R9B HMGA2 MPPED2 PURG WRN ETV4 SVIL KCNG3 ARHGAP28 HACL2 PHF13 SH2D3A TMEM120A MANBA RAB11FIP1 TCF7L2 LPCAT4 CSMD2 S100A14 ELFN1 CHST9
UBXN6 DACT3 BRCC3 EMP2 AEBP1 MBOAT1 USP35 SSC4D FGF22 FN3KRP DUSP13B CCL7 PSMG4 KISS1 TBC1D16 SLC4A7 PNPLA3 SEC22C TMEM187 PCSK4 UBIAD1 ACTN1 MCF2L SHISA9 CACNG6
ANXA11 SMN1 OR5M1 ATP5PD TEAD4 DGKE GAK RASA4 RASA4B RNF208 NT5C3A PPP4R1 AP4M1 FAM53A EPHA2 FRMD3 CFAP20 ATP9A DDX6 ZNF524 TPPP KATNAL2 IQSEC1 TMCC1 RHEB
GPR173 TTC7A DIRAS1 SLC9A3 ABI1 EZH2 KHSRP SLC25A1 RPS6KA3 WDR1 POLR3H NLRP3 CAMK1D SEMA5A FYTTD1 BBS9 USF3 MECOM AKT2 LAPTM4A NIPSNAP1 NCOA2 COL11A2 EPHB1 RRAD
MORC2 SEMA4G FAM168A AHNAK2 SLC6A20 DBN1 SP3 COMMD7 AFAP1L2 NEDD8 NEDD8-MDP1 GMPR2 ADCY8 SYNE3 CORIN RBPMS2 SCN3B WNK1 TJP2 SALL1 HNRNPA2B1 GLS2 DCAF1 SCAI TULP1
TMEM255A PIP4P1 RNASET2 C1QTNF6 SUN1 DHRS12 SLFN11 MBOAT2 LYNX1-SLURP2 PKMYT1 NTNG2 ZBTB20 ARF3 BACH2 MYO18A AKAP8 IRF2 POLR1D GRB10 APBA1 PPFIA2 SBK2 ENAH TMEM271 PPP1R1A
GIT1 RNF126 PPY TOP2B CPSF7 SDHAF2 USP17L25 TSTD1 NNMT DAND5 NAP1L4 FST DOK4 MUSTN1 MSANTD3-TMEFF1 ZSWIM9 SH3GL1 NUP210 CEP104 FASN NPIPA8 ELF2 DNM1 MEAF6 TEX38
POLK GPR68 PSMD13 SIRT3 DSC3 ZNF404 APLP1 TRPV4 HPSE2 GK RBMY1D ZDHHC11B GGN COL5A3 PCBD1 MAPKAPK2 CASKIN2 MKNK1 MOB3C KANK3 SLC7A5 PNMA6F C1QTNF8 KMT5C PDZD4
KCTD21 PTCHD1 AIFM3 PLA2R1 SPRED3 CYB561 EHBP1L1 LMF1 IRF6 TMEM39A POGLUT1 GSAP HACD1 PLCD1 SDK2 MEGF6 NUMBL SCAF4 KIRREL1 SOX8 PYCR3 PHGR1 RNF128 SUPT20HL1 USP17L1
CLEC12B INPP5A GPR157 ZSWIM6 TMEM175 SVIP BAG1 ATOSB ANKRD29 FDXR TMCC3 RSRC1 BRD10 TRMT61A HSPA1A POLR2J PHPT1 DPYSL2 PNMA2 PHKA2 PAQR7 ARMCX6 LCORL SCAF1 SLAIN1
ICAM5 ZZZ3 FKBP8 FNBP1 RELN STAU2 SUSD3 MICALL2 GFOD1 SMIM29 CD47 LMX1B ALS2CL IL11 TMIE ID2 STRBP CNTN4 GJA3 ZBTB17 COL4A3 TNFRSF1A WNT7B SPTBN1 PNMA6E
COL4A4 MAPK8IP2 ZHX1 PLXNB2 CAMK2G GALE KLHDC3 ARVCF FAM110C ENO3 EPB41L2 PARD3 SLC66A2 CYBA PCDH1 STX5 FOXJ3 SMAGP CD63 ANKS1B SACK1H PSMA7 COL1A1 CEP55 THRB
CREB3L4 SORT1 TRIM11 NDUFAB1 MAPK11 ISY1-RAB43 TSNARE1 DDX19B AARS1 VAV2 PPP2R1B NCAPD3 FBN1 EPHA6 PHF23 SLC35B2 CDH17 ZNF605 CHFR KCNQ2 TRIM33 PALM SNED1 CDC42EP4 MED13
RP9 INPP4B RBM10 DIPK1B TMEM41B PUM1 PKP3 PRDM10 NUDT3 GNA13 MBOAT7 DLL3 GMPPA KRTAP5-2 SBNO1 FBXW7 HIP1 PHLDA2 RET ZNF318 HSF1 ACD MDGA1 TRIB1 EFNA1
USP17L28 USP17L5 USP17L29 USP17L27 FN1 UBR5 TSPAN7 RNASEH1 LMNA MPP3 DICER1 LCNL1 USP17L22 USP17L20 USP17L24 USP17L15 DFFB MCM7 TMEM119 GDPD2 PPIL4 SLC36A4 KIF13A BMP3 TMEM141
COL6A1 GGACT DGCR6L USP17L23 FOXJ1 PAX5 IFFO2 NKAIN3 USP17L18 NTSR2 QSOX2 MYDGF CACNG3 NCOA3 SPATA2L RABEP1 DLK2 RAP2B ASB9 EEPD1 CT45A8 TBC1D22A PLIN3 FOXD3 PSG8
OGFOD3 SMG1 ZDHHC3 GTF2IRD2B FAM89A CACFD1 HMGB2 TRPM5 KCNQ1 SKIDA1 TMEM200C CHRM2 PSG2 ATXN3 TSEN54 VCX BPIFC HYAL4 SMN2 SANBR NUMA1 SPATA31A3 SNAP91 B3GNT9 STK24
SLC12A4 UBQLN4 CACNA1G CTAG2 CLSTN1 NANOS1 ENTPD2 CARD10 SHB FGF21 MEX3B CCDC57 LYSMD4 ZNF274 SDC1 UCKL1 RHOBTB1 MBD5 SELENOW PURB SAMD11 ERFE C1QTNF12 LRTOMT LRRC51
PKD1 H6PD CSNK1G1 PYGM SLC44A2 HRNR PYCR2 HOOK1 RPRML SERTAD3 MIMS2 PLPPR3 KAT2B FBXO17 RBM24 NLGN2 ZFYVE1 CPT1B AQP5 CIMIP3 GNPDA1 DCP1B ONECUT2 CHCHD7 RTL10
SDK1 CHML ATP6V1E2 FTL TRIR AGPAT4 R3HDM2 TLCD2 NIN TBX18 PDIA4 TXNDC11 SP9 GJA4 FAR2 NRTN ASPH LONRF1 POLR2E SPNS2 COPB1 ADD2 MAGEA3 CACNA2D2 PTPRN
INSM1 LKAAEAR1 COBL PPP1R35 UNC79 BTBD7 BBLN MYBPC2 SMURF2 XPO6 RING1 SCARF2 HES4 TPSG1 SLC7A4 TIGD2 FAM13A SLC15A4 TCERG1L EGR3 RAPSN ZNF521 TRPC4AP FOXP4 TCN2
BCL11B EPHB2 CWC25 E2F2 SELENON TELO2 FOXO6 HOXB9 AATF PUSL1 CEP43 FLNA ACAN KAT2A KDM1B TPMT COMMD3-BMI1 CELSR3 SYNJ2 IMMP2L LRRC75B ARFGAP1 S100A2 CRTAC1 SCT
PITPNM2 NDUFAF5 APOLD1 BTBD2 NRCAM SLC22A23 SYT5 HELT GPR3 PUDP EXPH5 FAM120A ZNF385A TIE1 NAIF1 PRR36 ASXL1 PIP5K1C TMEM256 LMTK1 CHRM4 MAG NUFIP2 TLE5 BRF1
DDN STX1B USP34 MIER2 APCDD1 CDC42BPA TNFRSF25 GSG1L TCEA2 VSTM2L ANO8 BOP1 UBE2N NRG3 IRX1 SRCIN1 FAM20C ARHGDIG EFS CACNA1S COL8A2 HBA2 THNSL2 SLC22A15 ZC3H7B
TOR1A DNAAF3 SEMA4D PRDM12 AHI1 CTU2 CNTFR MIXL1 A4GALT MTA3 ABCB10 CYB5R3 TPTEP2-CSNK1E FAM53B ZGPAT TAF10 TMED7-TICAM2 H3C13 VEZF1 ZNF746 HOMER1 PPAN-P2RY11 LRCH2 SOD2 HNF1A
HSF4 SHTN1 RAB33A DUSP10 USP17L21 USP17L19 USP17L12 USP17L11 AGO2 G0S2 NPFFR1 CCSER1 TCEA3 MDGA2 FGF23 HEXD POTEI VAMP3 RRP12 PGAM4 NKX2-1 DDAH2 SOCS1 UGT1A6 LRATD2
FAM47E-STBD1 CYP2D7 LRRK2 SLC40A1 USP17L4 OR2A5 OTUD5 AGRN PDE4C GFPT1 LRPAP1 PGP CEP72 COL18A1 TANC2 ANKS3 DNAAF8 QRICH1 CDT1 EML2 PUS1 FAM241A STMN1 WASF1 NTN3
RAX2 FBXL8 CIZ1 YES1 LRRN2 ACER3 ETNK2 GOLT1A PRDM8 EP400 CADM4 CCDC85C DTNB UNG DGLUCY SH3BP2 SQLE USP54 FAM171A2 KANK2 FAM124A BTC UGDH USP9X ADGRE3
GMFG GNG13 SCX GADD45B RPS6KA5 PTPRS RNF157 S1PR2 MZT2A PGRMC2 SLC7A2 MXRA7 GRIP2 HAND2 SYT7 PHLDB3 CASP6 FUT1 HCFC1 SEPTIN6 LYPD2 MZT2B ANOS1 SIVA1 DOCK6
GNB1L SYNE1 CASP3 CSK C1QL4 PRKCZ FBXO3 HOMER3 SEC63 CFAP45 PLXND1 CCDC8 PTGIS RAD21 PES1 KIAA1958 RASA3 TAOK3 TANGO2 TEX54 MINDY4 URGCP-MRPS24 MEIS3 KCNK17 KANSL1
FOXO3 ASH1L MSTO1 CDC42BPG SATB2 MMACHC SPTSSA ZNF337 RGCC CD99 CLUL1 EIF4B BCOR SLC6A4 MROH6 VPS26C HID1 KIF21B BUB1B-PAK6 RLBP1 DBNDD1 RAD17 NKAIN4 NALCN HPS1
KRT9 AXIN1 BHLHA15 TMEM243 YWHAE SLC35D3 P3H4 PMF1-BGLAP ASTL SLC7A10 CDK13 SYP ELAVL1 SLC4A1 ABCC4 KDELR2 KLHL29 MERTK YIF1A PCDHA4 GXYLT1 DNAJC14 DRAP1 KREMEN2 HES6
GNG7 CENPV SSBP2 YDJC PSMG2 SPIRE1 LRRC71 SLC35A2 IP6K1 DHRS13 KCND3 CEP95 ITGA5 CBX6 IKBKB B4GAT1 LRRC14 SGCE TREX2 PRR5 GALK1 IFT46 ZMYND19 IVNS1ABP THOC7
RHOD ISM1 ADGRG6 BRAT1 MMAB TMEM215 TRERF1 KRTAP5-4 KRI1 SRSF4 GALNS UFSP1 GTPBP3 PRAG1 LRRC4 GFI1 ANKS6 RNF166 ATG12 HSPA5 GLI2 COPRS HJURP IGSF9B LRRC3C
PIEZO1 ZFTRAF1 SCML1 RPL15 NHSL1 DDAH1 CDC37 PFAS SPTB MAPK12 EZH1 MEF2D FUT7 RGS7 SAP25 SRSF1 PPDPF RRBP1 NRIP1 ZNF652 MAFA ACE TCEAL6 NRG4 TMEM266
DMTN BCL7B EDA2R MEX3A DIPK1C RBBP7 PDLIM7 EDF1 EIF2AK2 CCM2 HOXA4 ARHGAP32 PELI1 CNKSR3 AP1S2 LRRC23 TKT TLE3 VCY RND1 MSL1 CHLSN FAM168B USP17L13 SOX9
SNAI3 SH2D6 LHFPL7 AUTS2 MKI67 CAMSAP3 GAL3ST4 VILL THBS1 EVI5L PNPLA1 HSD17B14 COPG2 PLAGL1 MAX ABHD11 ID4 EBNA1BP2 TBC1D10A METTL21C CRH CHRNA2 RBMY1J RBMY1B PTCHD4
GRIK1 MSLN SPIN2B MTDH GPSM1 TMC4 FANCI UTS2B HIF3A DNM3 KCNK13 SMAD7 USP28 FBP1 PEBP4 ZNF692 SFMBT1 ERRFI1 FGF3 SLC17A5 CBX7 PRR5-ARHGAP8 SLAIN2 JAKMIP1 MTCH1
KIAA0040 CDC40 LYPLA1 XKR6 ZNF622 EEF1AKMT2 RFPL2 XPNPEP1 SMAD9 LY6H FANCB MOSPD2 NAT9 ARMCX2 CNIH2 RPRD1A ANKRD33B STARD13 ZNF382 STK10 ZBED4 POC1A TNNI3 CT45A10 BRSK2
CAPRIN1 SHISA7 VCP SMARCD2 CDK4 ZNF438 IDI1 WDR37 SLC41A2 LHX9 NSMF UPF2 PTBP3 ULK1 BAIAP3 PIK3R1 KLHL5 NPM3 ZNF333 KCNH4 SLC1A4 RBM15 SBDS PIGP TACC3
ACVR1C NOVA2 ACAA1 SMIM17 FAM241B TMEM130 ZFAT DENND2C ADGRB3 FBXL14 USPL1 FOXO1 PAWR SLC41A1 EPOR EPB42 MAGEA2B LPIN2 IRF2BP1 LAMC1 AKIRIN1 DNMT1 SOBP METTL27 TCF20
SUSD6 TIPE1 MTMR12 LHX1 BICD2 EGFLAM GID4 CDH2 ANKRD40 SEL1L2 MBD4 EEF1A2 GDF10 QTMAN SGCB ADA IRF4 CAMKV CHSY1 LTBP3 MDM2 WNT7A MRPL38 YPEL1 CHST14
STAC2 SLC44A4 NKAIN2 FXYD6-FXYD2 TMEM245 PIEZO2 RARG SHISA6 RUFY2 CLIP2 APP SNX4 PPP1R3F PRKX PPA1 RICTOR TCF19 CCHCR1 WRNIP1 SYT3 CXXC1 BICDL2 SFMBT2 SLC25A22 BID
NAPB HECTD4 FAM78A PYGB DENND6B RASGEF1C ADAMTS20 RALY ZNF511 TSPAN14 HDGFL3 CRAMP1 ADAM33 CCDC158 KBTBD11 ZFP92 FLT4 MRC2 NACAD CIPC RIPK4 TEC ADAMTS7 FKBP1A B4GALNT1
BCL7C FKBP10 ALDH18A1 STAT2 FBXO32 GSE1 MAD2L2 SLC32A1 NPLOC4 SDCCAG8 CTDSP2 JPH1 ROGDI MRPS24 ESF1 CENPT SURF4 STKLD1 TMEM88 FBL NTN4 FLCN ZDHHC20 REL REEP5
POLGARF MYO1D CLPX KCTD10 UBE3B PNMA5 CHI3L1 GAD2 EIF6 BNC2 AGPAT2 FZD4 PHGDH RCC2 HDHD3 FCHSD2 CPNE2 CFAP100 MMP28 ABRAXAS2 KLF12 HS3ST6 SLC43A2 ATF6B KCNA7
UBQLN1 RBX1 RAB35 EPS15L1 KCNK5 DVL2 CDC42BPB IRS1 CDC25B CENPB TMEM134 RIMS2 PEG10 FZD5 ARHGAP9 MAGEA12 CSAG1 QNG1 SCRT1 DGCR2 ATXN7L3 ZMAT3 RIPK2 PRSS56 TRIM46
EBF4 CDK2AP1 VPS26B JMJD6 MRPL40 HELZ RMI1 NKAIN1 HOXC6 ARHGAP21 SPTAN1 BRME1 DVL1 CLINT1 TTF2 PRND MANEAL WEE2 DENND11 ZIM2 PEG3 KCNC3 RMND5A COXFA4L2 MSL2
PTGER4 RASGRF1 TMBIM6 ASAP1 SCAMP5 KPNB1 INO80D BRD3 HBA1 RECQL4 CUX2 GPCPD1 BCAR1 PDGFRA GFRA3 ZBTB9 FBXO41 CLDND2 GOLGA6L22 MSI1 WFDC5 SPRED2 TPTE GPR12 ASPA
GGNBP2 LRRFIP1 UQCC5 NMUR1 RNF145 RAB5B TLE4 MARCKSL1 SURF1 SURF2 MEF2A TCF15 RAPGEF5 CERK PLXNB1 TLN1 PROC FGR HECTD3 HCN1 BPTF SEZ6L VAMP2 ACKR2 HIGD1A
PKDCC IRX3 POLR1B PARP1 CIAO3 NDUFA10 LCAT HYCC1 SLC25A37 USP6NL VDAC1 UPK1A OLA1 SAMD4A PDLIM1 IBA57 POC1B-GALNT4 HMX3 FXYD7 USP17L10 PPP2R5A HTR7 TMEM204 SOAT2 CHST15
LLGL1 RNF103-CHMP3 RADIL DNMBP USP32 FBRSL1 AMZ2 SYT13 UROD TGIF2-RAB5IF USP17L17 ADAMTS17 PFKFB4 CASTOR2 SUSD1 GREB1L ELOVL7 LINC02610 FAM25G DTX1 PRR32 PDS5A ADIPOR1 ABO PIP4P2
PBX3 HNRNPD ANKRD55 PTHLH SETD2 NCBP3 NIPA1 PIF1 KLF13 DALRD3 PSMG1 NTF4 POTEG EP300 XYLT2 CIBAR1 PPP1R2B SRSF11 LRRC40 LOC390937 GIMAP5 MYCT1 KRTAP22-2 ANKFN1 FANCE
OSBPL1A DLEU7 FAM90A24 FOXN1 STIM2 LZTS3 CHN1 ORC4 ZNF529 ASB1 TLR5 DIDO1 B3GALNT2 WDSUB1 LAGE3 PER1 MYL6 HOOK2 ANAPC4 NOSIP ELOVL6 CELSR1 ANKRD28 ATP2B1 NHLH1
TXN2 POLR1A HNRNPL MAGEA4 DIPK2A P4HA3 SLC34A3 MKLN1 AFAP1 DUSP4 CHTF18 PRKAA1 SCML2 EDC3 CDKN2D RFNG IRS2 PROK2 RAB8A HNRNPR SOX15 CCDC88C PPP1R3G ACSL1 GMIP
HDAC8 ATOX1 METRNL ZC3HAV1L ZFP36L1 H2BC4 HSPBP1 PPIP5K1 ZFP36 CDK6 ASL KCNG1 CDK17 TSHZ2 RBPJL FBLIM1 BLCAP GCNA SESN1 CEP57L1 CDC27 TENT5A KPTN CACNG4 FASTK
ZNF445 DPPA2 NIBAN1 SACK1F AP1S3 KRT81 COL5A1 MAP3K2 CYP51A1 SIRT5 GNA11 TCEAL8 RXRB FAM181B TOX RELL1 HSPA1L MYBBP1A EEA1 NPTX1 HIVEP3 DDTL NINJ1 RIMS3 CBL
CLDN7 PPM1F MACROD1 DUSP13A SYNGAP1 HEYL UBTD2 ZNF41 OST4 ERCC6L HLA-DMA WEE1 KIF27 INHBB DYRK1B SPATC1L SCMH1 HSPA8 CITED2 PTF1A MB21D2 UBE2M CSRNP1 NFKBIE RHBDF1
YY1AP1 VPS54 FBXO15 IGF1R PRPF38B LARP1 TOX2 SPATA12 RORB AMER1 NKD1 PLIN4 GRIN3B SNX3 RCC1L SYT6 HNRNPA0 TMEM237 GLDC SERINC5 DNMT3B PSMB10 FAM13C POU6F1 ABCB6
SACK1B JAM2 IGDCC3 MAF PLPPR2 NCKAP5L GEMIN7 FXYD5 MNX1 UBE2L6 GSC2 PTCH1 TYROBP EFNA2 FRAT1 HAUS7 CYP27C1 TUBA1A XRCC2 MAOB ARGLU1 SOX13 PFN3 NYAP1 FBXO31
XKR7 ELOB RGL2 MEGF8 DRC3 APBB1 KLHL2 SHISA5 ILF3 ZC3H7A USP46 PSME4 ACYP2 CA2 ABCA2 DCUN1D3 ERI2 CDKN1C NPAS3 SUV39H2 CARM1 CDIP1 WNT11 PRSS12 TMX4
FOSL1 ANKRD37 GGA1 RAB3IP ACVR2A TMCO6 ZNF148 MYO5B TP53BP2 PHLDA3 NIPBL HUS1 SNTA1 FANCD2OS NOL4 ALKBH4 GPR37 NPTX2 EPB41L4B NTAN1 NPIPA2 FAM219A TFE3 SYNGR1 RAB6B
EMILIN3 PRR12 CSNK1E VAMP1 STX6 OSBPL11 HR MAP2K2 UXS1 KCNC4 TMEM161A ARMC7 PM20D1 RNASE3 MLYCD SORCS2 TEAD1 HAGH PRPF8 ADCK2 RAB3A FAM246A NUAK1 EIF3J MADCAM1
RIMKLA LCN10 WNT9A COL11A1 SDF4 BMP2 CADM1 ACKR1 TNRC18 FAF1 NSFL1C ITGA11 PTTG1IP KIF3A VASN VANGL2 TYSND1 GSK3B SAT2 TEX22 KMT2A PWWP2B TSPAN2 MCOLN2 EPX
PEAR1 NR4A2 ST6GAL2 MYO6 CARMIL2 TUBA4B RAI2 GADD45G ACSF2 PPP3CB SLC52A2 TP73 ARCN1 KRTAP10-12 COMTD1 SH3GLB2 SKA2 ARL6IP1 DOT1L KCNQ4 NHLRC1 CLDND1 CZIB CISD3 CPSF3
PAGE1 RFTN1 TMEM158 KMT2D NBPF1 SOX1 HNRNPF BOLA3 ST20-MTHFS MED13L DNAJC8 MAP3K5 LAMTOR1 TOMT NBPF14 FGF18 ITGB1BP1 SHISA2 RBL1 SLC5A7 ZSCAN29 TSPAN13 GOLGA6L25 MPRIP CXCL14
H2AZ1 PRG2 ADAMTS16 NUP153 CLDN25 UBE2S INTS3 MESD SIX2 RIPOR3 STN1 SBF2 UBE3C ATP2A3 KRT85 MOXD1 ADGRB2 CALM2 FSTL1 LAMA5 IRX4 VEGFC FZD8 POLR2J2 TUBA1B
TMEM240 CRLF3 CIB1 DISP2 LIM2 GDF7 SLC24A3 IRF2BP2 KCNA3 TIFA PMEL MXD4 RBM14-RBM4 HDAC7 RRAGC LCN1 SDC4 SH3RF1 GAREM1 ALOX15 ICA1 COPS9 FOXC1 PROB1 DUSP16
DOCK10 HSPE1 DLG5 PIK3CB VSIG2 B3GALT1 ENTREP2 MZF1 F8A1 FECH ATP8B2 FAT3 SFTPD VPS37A HSD11B1L MICOS13 ANKRD34B EEF1D MYCL ILDR2 MAEL OCIAD2 DUSP7 ASPHD1 SMAD2
